Neuron Undefined Human
Homo sapiens, Enrichr library CellMarker 2024

Set type: marker genes of a cell type
Resource: http://bio-bigdata.hrbmu.edu.cn/CellMarker/

Genes (48):
CD24, NELL1, ISL2, MNX1, CDH2, SEMA4D, DLG4, LHX6, L1CAM, CD200, NEUROD1, MAP2, TSPAN7, CX3CL1, FUT4, NTNG1, THY1, DLX1, IL11, SOX2, SATB2, NDNF, PAX5, NECTIN2, DCX,
ALCAM, HES5, NGFR, ACKR3, VCAM1, CST3, CD6, SNAP25, SIRPB1, CD47, VIM, BCL2, CSF3R, STMN2, TYROBP, PRRT2, VIP, LYZ, CX3CR1, HMGB2, PRNP, NCAM1, PROM1
